Organism: Arabidopsis thaliana
Source: Gene Ontology annotations
Aspect: molecular function
Evidence codes: IBA biological aspect of ancestor; IEA electronic annotation; IMP mutant phenotype

Genes annotated directly (2):
- AT5G15070 (Phosphoglycerate mutase-like family protein): enables, IMP PMID:25901085; IBA; IEA
- AT3G01310 (Phosphoglycerate mutase-like family protein): enables, IMP PMID:25231822; IMP PMID:25901085; IBA; IEA

GO term: 5-diphosphoinositol pentakisphosphate 1-kinase activity
Catalysis of the reaction: ATP + 1D-myo-inositol 5-diphosphate pentakisphosphate = ADP + 1D-myo-inositol bisdiphosphate tetrakisphosphate.
Identifier: GO:0033857
Parent terms: is a diphosphoinositol pentakisphosphate kinase activity
